GO term: telomere maintenance via recombination
Species: Candida albicans SC5314
Database: Gene Ontology annotations
Description: Any recombinational process that contributes to the maintenance of proper telomeric length.
Identifier: GO:0000722
Parent terms: is a telomere maintenance; is a mitotic recombination
Aspect: biological process
Evidence codes: IBA biological aspect of ancestor

Genes annotated directly (1):
- RAD50 (MRX complex DNA-binding subunit): involved in, IBA
